Organism: Mus musculus
Source: miEAA, GO Annotations indirect mature

microRNAs (3):
mmu-miR-1912-3p, mmu-miR-24-3p, mmu-miR-324-3p

microRNA set: vitamin A metabolic process (GO:0006776)
